Organism: Homo sapiens
Source: Harmonizome dataset HPO Gene-Disease Associations
Set type: phenotype
Association: gene-phenotype associations by mapping disease genes to disease phenotypes
Measurement: association by data aggregation

Genes (8):
NHLRC1, SCN2A, KCNQ2, GABRA1, EPM2A, LGI1, KCNQ3, SCN1A

Set: focal motor seizures
Focal seizures involving musculature in any form. (Human Phenotype Ontology, HP_0011153)
Link: http://compbio.charite.de/hpoweb/showterm?id=HP:0011153
